GO term: negative regulation of activin receptor signaling pathway
Species: Bos taurus
Database: Gene Ontology annotations
Description: Any process that stops, prevents, or reduces the frequency, rate or extent of the activity of any activin receptor signaling pathway.
Identifier: GO:0032926
Synonyms: down regulation of activin receptor signaling pathway; down-regulation of activin receptor signaling pathway; downregulation of activin receptor signaling pathway; negative regulation of activin receptor signalling pathway
Parent terms: is a regulation of activin receptor signaling pathway; is a negative regulation of transmembrane receptor protein serine/threonine kinase signaling pathway
Regulates: negatively regulates activin receptor signaling pathway
Child terms with annotated genes: negative regulation of nodal signaling pathway (1)
Aspect: biological process
Evidence codes: IBA biological aspect of ancestor; IEA electronic annotation

Genes annotated directly (1):
- FST (follistatin): involved in, IEA; IBA

Genes annotated directly: involved in, IEA (6):
CER1, FSTL3, INHA, INHBA, LEMD3, SMAD7
